heme transmembrane transport (GO:0035351)
Homo sapiens, miEAA, GO Annotations indirect mature

microRNAs (54):
hsa-miR-3622b-3p, hsa-miR-2467-3p, hsa-miR-6731-5p, hsa-miR-3175, hsa-miR-1229-3p, hsa-miR-129-5p, hsa-miR-634, hsa-miR-4741, hsa-miR-1199-3p, hsa-miR-8085, hsa-miR-4644, hsa-miR-423-5p, hsa-miR-3166, hsa-miR-499b-5p, hsa-miR-7113-5p, hsa-miR-185-3p, hsa-miR-1273h-3p, hsa-miR-4306, hsa-miR-3622a-3p, hsa-miR-935, hsa-miR-6738-5p, hsa-miR-4771, hsa-miR-3150a-3p, hsa-miR-4254, hsa-miR-6846-5p,
hsa-miR-4308, hsa-miR-5194, hsa-miR-6825-5p, hsa-miR-1-3p, hsa-miR-185-5p, hsa-miR-6763-5p, hsa-miR-873-3p, hsa-miR-188-5p, hsa-miR-4323, hsa-miR-939-5p, hsa-miR-1343-5p, hsa-miR-1224-3p, hsa-miR-1226-5p, hsa-miR-6834-5p, hsa-miR-6848-5p, hsa-miR-610, hsa-miR-98-5p, hsa-miR-3184-5p, hsa-miR-6820-5p, hsa-miR-6734-5p, hsa-miR-6510-5p, hsa-miR-4675, hsa-miR-491-5p, hsa-miR-4758-3p, hsa-miR-6805-5p,
hsa-miR-766-3p, hsa-miR-1914-3p, hsa-miR-26b-5p, hsa-miR-1304-5p
